positive regulation of viral genome replication
Macaca mulatta, Gene Ontology annotations

Any process that activates or increases the frequency, rate or extent of viral genome replication.

Identifier: GO:0045070
Synonyms: up regulation of viral genome replication; up-regulation of viral genome replication; upregulation of viral genome replication
Parent terms: is a regulation of viral genome replication; is a positive regulation of viral process
Regulates: positively regulates viral genome replication
Child terms with annotated genes: positive regulation of single stranded viral RNA replication via double stranded DNA intermediate (2)
Aspect: biological process
Evidence codes: IEA electronic annotation

Genes annotated directly: involved in, IEA (23):
PPIE, PABPC1, IFIT1, PPIA, STAU1, PPIH, DDX3X, ADARB1, NR5A2, PKN2, TARBP2, GBP7, SRPK1, FKBP6, SRPK2, PDE12, LARP1, HACD3, NOTCH1, RAD23A, DDB1, ADAR, TMEM39A

Further genes annotated to more specific terms (2):
- TOP2A (DNA topoisomerase II alpha)
- TOP2B (DNA topoisomerase II beta)
